# ubiquitin-dependent protein catabolic process

Organism: Danio rerio
Source: Gene Ontology annotations
Aspect: biological process
Evidence codes: IBA biological aspect of ancestor; IEA electronic annotation; IMP mutant phenotype; ISS sequence or structural similarity

The chemical reactions and pathways resulting in the breakdown of a protein or peptide by hydrolysis of its peptide bonds, initiated by the covalent attachment of a ubiquitin group, or multiple ubiquitin groups, to the protein.

Genes annotated directly (3):
- syvn1 (synovial apoptosis inhibitor 1, synoviolin): involved in, ISS PMID:21911472
- keap1b (kelch like ECH associated protein 1b): involved in, IMP PMID:18057000; IEA
- keap1a (kelch like ECH associated protein 1a): involved in, IMP PMID:18057000; IEA

Genes annotated directly: involved in, IEA; IBA (4):
rnf5 rnf185 trpc4apb ube4a

Genes annotated directly: involved in, IEA (57):
bap1, cacul1, cul2, cul3a, cul4a, cul4b, cul5a, cul5b, cyld, cyld2, cyld3, cyldl, fbxo45, hectd1, herc2, itchb, nedd4l, si:dkey-23n7.10, skp2, spsb3b, spsb4a, ube4b, usp10, usp11, usp12b,
usp15, usp18, usp19, usp21, usp24, usp25, usp28, usp2a, usp2b, usp3, usp31, usp32, usp34, usp36, usp38, usp4, usp40, usp42, usp43a, usp43b, usp47, usp49, usp5, usp53a, usp53b,
usp54a, usp54b, usp7, usp8, usp9, wwp1, wwp2

Genes annotated directly: involved in, IEA; ISS (4):
- trip12 (thyroid hormone receptor interactor 12)
- siah1 (siah E3 ubiquitin protein ligase 1)
- siah2l (seven in absentia homolog 2 (Drosophila)-like)
- smurf2 (SMAD specific E3 ubiquitin protein ligase 2)

Genes annotated directly: involved in, ISS (7):
bag6l dtl klhl3 ppp1r11 rnf168 uhrf1 wdr81

Genes annotated directly: involved in, ISS; IBA (7):
psmd11a, rnf8, chfr, hace1, psmd11b, znrf3, rnf146

Genes annotated directly: involved in, IBA (49):
- adrm1 (ADRM1 26S proteasome ubiquitin receptor)
- amfrb (autocrine motility factor receptor b)
- ankib1a (ankyrin repeat and IBR domain containing 1a)
- arih1 (ariadne ubiquitin-conjugating enzyme E2 binding protein homolog 1 (Drosophila))
- arih1l (ariadne homolog, ubiquitin-conjugating enzyme E2 binding protein, 1 like)
- ark2n (arkadia (rnf111) N-terminal like PKA signaling regulator 2n)
- cnot4a (CCR4-NOT transcription complex, subunit 4a)
- cops3 (COP9 signalosome subunit 3)
- enc1 (ectodermal-neural cortex 1)
- hecw1b (HECT, C2 and WW domain containing E3 ubiquitin protein ligase 1b)
- hecw2b (HECT, C2 and WW domain containing E3 ubiquitin protein ligase 2b)
- herc3 (HECT and RLD domain containing E3 ubiquitin protein ligase 3)
- herc56.2 (HECT and RLD domain containing E3 ubiquitin protein ligase 56.2)
- herpud1 (homocysteine inducible ER protein with ubiquitin like domain 1)
- lnx1 (ligand of numb-protein X 1)
- LOC558876 (E3 ubiquitin-protein ligase RNF14-like)
- mdm2 (MDM2 proto-oncogene)
- mylipa (myosin regulatory light chain interacting protein a)
- mylipb (myosin regulatory light chain interacting protein b)
- ndfip1l (Nedd4 family interacting protein 1, like)
- rbbp6 (retinoblastoma binding protein 6)
- rc3h1b (ring finger and CCCH-type domains 1b)
- rlim (ring finger protein, LIM domain interacting)
- rnf111 (ring finger protein 111)
- rnf14 (ring finger protein 14)
- rnf144aa (ring finger protein 144aa)
- rnf144ab (ring finger protein 144ab)
- rnf151 (ring finger protein 151)
- rnf166 (ring finger protein 166)
- rnf19a (ring finger protein 19A, RBR E3 ubiquitin protein ligase)
- rnf19b (ring finger protein 19B)
- rnf213a (ring finger protein 213a)
- rnf217 (ring finger protein 217)
- rnf25 (ring finger protein 25)
- rnf26 (ring finger protein 26)
- rnf41 (ring finger protein 41)
- rnf43 (ring finger protein 43)
- si:ch211-212k18.15 (si:ch211-212k18.15)
- si:ch211-278j3.3 (si:ch211-278j3.3)
- si:ch211-284e13.9 (si:ch211-284e13.9)
- si:ch211-59o9.10 (si:ch211-59o9.10)
- si:dkey-229b18.3 (si:dkey-229b18.3)
- tollip (toll interacting protein)
- uba1 (ubiquitin-like modifier activating enzyme 1)
- ube2l3b (ubiquitin-conjugating enzyme E2L 3b)
- ube2s (ubiquitin-conjugating enzyme E2S)
- ube3b (ubiquitin protein ligase E3B)
- ube3c (ubiquitin protein ligase E3C)
- zmp:0000000524 (zmp:0000000524)

Genes annotated directly: involved in, IBA; IEA (4):
arel1, rnf167, uba6, rnf11b

Further genes annotated to more specific terms (139):
psmb7, kbtbd8, ecrg4a, sharpin, kcmf1, spopla, kctd17, psmb9a, klhl5, trip4, rnf10, si:busm1-163l24.3, spop, klhl26, klhl15, psmc4, ptpn23a, trim2b, rnf181, psmd1, nccrp1, rad23b, nemf, klhl38b, otud7a,
fem1a, klhl12, klhl35, ascc3, rnf115b, snf8, amn1, kctd13, anapc1, fbxo44.1, fbxl7, rnf216, ubap1lb, trim3b, ube3d, otud7b, crbn, klhl29, dmac2, psmc3, zmp:0000000662, fbxl3l, fbxo4, zranb1b, klhl40a,
ecrg4b, ubr2, fbxw7, klhl24a, rnf34a, tnfaip3, ranbp10, vps25, gid8a, anapc10, znf598, fbxl5, shrprbck1r, pja2, ubxn2a, psmf1, si:ch211-256e16.3, dtx4b, znrf2b, cdc20, cdc26, klhl40b, si:dkey-192l18.9, klhl38a, klhl10a,
rhobtb3, vps37ba, ubr1, anapc4, anapc15, rnf145a, vps37d, fzr1b, ccnf, ptpn23b, maea, dtx3, psmb10, klhl36, ubxn11, ivns1abpa, ubap1la, fbxl15, si:dkey-3h3.3, gid8b, agap3, dtx3la, vcp, ubap1, klhl41a,
hectd3, afg2b, klhl20, klhl2, ube2wa, fbxl8, fbxo9, spoplb, ube2wb, si:rp71-68n21.9, fem1c, znrf1, rad23ab, asb11, anapc5, dcaf12, fbxo38, klhl6, trim3a, kbtbd12, klhl17, fbxl20, fbxo10, fbxo48, fbxl18,
vps36, fbxw11b, fbxo22, klhl21, ranbp9, pcnp, rnf145b, ltn1, ivns1abpb, rnf34b, znf574, fbxl16, ubr3, klhl41b

Identifier: GO:0006511
Synonyms: ubiquitin-dependent protein breakdown; ubiquitin-dependent protein catabolism; ubiquitin-dependent protein degradation; ubiquitin-dependent proteolysis
Parent terms: is a modification-dependent protein catabolic process
Child terms with annotated genes: proteasome-mediated ubiquitin-dependent protein catabolic process (145); ubiquitin-dependent protein catabolic process via the multivesicular body sorting pathway (10); protein deubiquitination involved in ubiquitin-dependent protein catabolic process (4)
